Organism: Homo sapiens
Source: Enrichr library Rummagene signatures
Set type: gene sets mined from supplementary tables of open-access papers
Resource: https://rummagene.com/

Labelled up (1321):
IFFO2, SLC28A3, ABCA2, PPP1R9B, RAB3D, THRB, FAM43A, PRSS3P2, PAK4, ULBP1, JUNB, NUMBL, SCYL1, ALDH1A1, ADSS1, GGT6, ABLIM2, PLA2G4F, KIF26B, FOXD1, MAP3K11, ADGRE5, KSR1, USP43, MAFF,
DPP7, BCR, BNIPL, TACC2, SHARPIN, TRAPPC6A, MUC4, KLK12, SERPINB2, CDC42EP4, SLC66A2, TFAP2C, ADAP2, LRFN4, DVL1P1, GRB7, MN1, DVL1, KANK4, DYNLT3, GJB3, SCEL, RAB44, TLCD2, PFKFB3,
TNFAIP2, GPR37, COMTD1, ACAP3, HPGD, TGM1, PLEKHH3, HOMER2, ATF3, VPS9D1, UBALD2, IGSF9, MYH14, TBX3, IFI27L1, ZBTB22, ZFYVE28, CTSD, PRRX2, JUN, RGS2, S100A14, GRN, NFIL3, TMEM54,
CIC, PCDHB13, SYT17, WDR97, IDH2, NECTIN1, COLEC10, SPRY2, ZNF628, TUBB2A, LCE3E, SIPA1L2, DAPK3, FOSL2, NFKBIA, MNMIP1, EHBP1L1, SLC2A1, HSPB1, SLC25A25, BLNK, ADAMTSL3, DNAL4, CNOT12, PARP10,
SERPINB5, MXD3, MAB21L3, KRT17, RGCC, SOWAHB, RAB11FIP1, WDR81, SSH3, KLF6, CEMIP, GLTP, ZNF784, SEPTIN9, CD86, ITPKC, CREG2, MAFK, PSTPIP1, DSG1, GRID1, PDE9A, RNASEK, KDM7A, GOLGA7B,
SACK1E, CHRNA9, PSKH1, BCL3, PLEKHG1, IRF7, VWA7, PCDHB12, FKBP8, ETFB, MRC2, BSPRY, KLF11, PNP, ADGRL1, GRHL3, GRIN3B, MYO18A, PSG4, SHROOM4, TNS4, EFNA1, SMIM3, TMPRSS11F, DBNDD1,
PRR5, KIAA0513, CEACAM3, GPNMB, SLPI, PRELID1, CAPN12, RHOC, RAI1, ZBTB42, FBLIM1, SULT2B1, THOC6, MVD, LURAP1L, KLF10, MSLN, LY6D, TENT5B, NR1H2, LTBP1, KLK8, MYO1E, ZNF653, GRK2,
KLK10, USF2, PMVK, GBP1, NR1D1, DGCR6L, ARNT2, CAPG, DDAH2, ATG4D, TGIF1, FURIN, MIB2, DIP2B, HDAC7, ERG, S100A7A, MAP4K4, ASTN2, NDRG1, PCDHB15, EIF4EBP1, RAP1GAP2, CHI3L1, CLTB,
PCDHB10, GCNT3, SLC10A6, EPHB3, RASD1, GPBAR1, ANKRD35, KCNK3, SLC6A14, PCDHGA1, GUK1, TMEM184A, PKP3, PRDM1, GTF2IRD1, PIM1, SBF1, LYPD3, TMPRSS4, FZR1, RND1, PACS2, ID2, NAPRT, ABLIM1,
HOPX, HSF4, ARID5A, GAA, PCDHGC3, ATP12A, RRAS, PLCXD2, BMP2, DACT1, MYO5B, CDYL2, NGEF, ABLIM3, RAP2B, SELENBP1, COXFA4L2, CERS4, B3GNT8, CRYBG2, FAM3D, PPP1R14C, MIDN, UBE2QL1, SPRR1B,
CILP, BARX2, ENO2, TSHZ3, NR4A1, MYL9, SHC1, ATP10B, FHIP2B, GRHL1, FGD3, SEZ6L2, TGM5, CA9, EPS8L2, CDC34, MAP3K6, PTGES, CEBPB, HSPA2, NAB2, RPS6KA4, CAMSAP3, DSC1, MAPK15,
DNAJB5, DEPTOR, RAB25, MICALL1, RABGGTA, ACKR2, UPP1, OVOL1, STK40, ZC3H6, SPTBN2, SPRR1A, SPOCD1, CDA, CHCHD5, NRARP, MAP3K10, THBD, PCDHB2, CACTIN, ROGDI, UNC45B, KDM6B, ESPN, GBP3,
IDUA, MISP, PHGDH, SPINK7, FBLN2, UBALD1, RAB11FIP5, LMNTD2, ZBTB7B, PGF, GSDMC, SERPINB13, C5AR2, MYOM3, CRAT, TMEM86B, CLDN16, CXCR1, CHL1, MINK1, TUBA8, PRSS1, PPP1R3F, GAB4, GAREM1,
MMP28, HSD17B2, LCE3D, BBOX1, CENPB, SLC22A17, GPR157, MED16, SRC, CADM4, GLI2, WDTC1, LRATD1, ELFN2, RNF144B, MUC21, IER3, KLF4, TNFAIP1, NRIP1, LGALS7B, UPK1B, ID1, LEMD1, PSG9,
GSN, TLE3, TMEM63C, HSD3B7, ZNF775, BCKDHA, SH3GLB2, TMEM95, SGSM2, PPFIA3, DSG4, IL36RN, EME2, SIPA1, CHMP1B, ELOB, ANXA9, NCALD, LTBP4, SMIM29, MMP3, KRTDAP, PCDHB5, SNTA1, HSPB8,
GDPD3, MAL, AVPI1, TRIB1, EPS8L1, TICAM1, CLEC18B, NEBL, DAPL1, SPRR4, TMEM74B, BRSK2, ARHGEF10L, KLF9, SLC22A13, LYNX1, EGLN3, PIK3CD, CDK18, PRSS3, RNF122, FUT2BP, NOTCH3, RASSF10, ZGPAT,
TMPRSS2, TRIM29, SLC29A4, ZNF787, HELZ2, GUCY1A1, KIFC2, R3HDM4, PRSS22, CRISP3, ACADS, PRDX5, HS6ST1, TCAF2, CCDC92, CALCRL, MXD1, KRABD3, MCRIP1, CASZ1, PPP1R3B, EEIG1, MUC20, OASL, PCDHGC5,
ZFPM1, RRAD, LZTS3, ANO9, STARD10, PRSS2, PKP1, LAD1, RBP1, BOK, ARHGAP30, PPDPF, CRB3, NUDT8, CDKN2B, ARHGAP32, HES2, LCN2, PLIN4, SERPINB1, TMEM79, NACC1, NDUFS8, BCL2L1, SOWAHC,
CRCT1, FOXF2, SPATA2L, S100A6, CHRNE, NIBAN2, CDKN2D, LYPD5, TINF2, ADAP1, PRKCZ, PROS1, DYRK1B, FAM25G, F5, CEACAM21, SIGLEC11, CACFD1, AMOTL2, PCDHB4, FOXN1, RAB27B, TMC4, NPAS3, CEACAM4,
TENT5A, CHP2, ULBP2, CCDC124, MC1R, DUSP16, LGALS9C, LPIN3, TNK2, GRAMD4, CAPNS2, METRNL, TINCR, PSD, PCDH1, CEACAM7, RASAL1, SLIT1, PROC, NCKAP5L, BUB1B-PAK6, MVP, PNRC1, FBXL19, ENKUR,
PLD2, ZBTB17, IFI27, ZER1, ADCY2, KRT4, ARL4D, SERPINB3, DNAJC5, PSG3, AKR1B15, MAPK11, GNA15, CAPN5, BCL6, TTC39A, CLIC3, DGKQ, AXIN1, ZFP36, MKNK2, CYTH4, PER1, IER5, ANKRD29,
ARPC1A, MINDY1, WTIP, PLEKHA7, SERPINB11, KIFC3, MMP10, DUOX2, RASA4B, MAOB, PSG6, SH3BP2, PPP1R37, ELL, MDGA1, GBP2, PCDHB3, RRAGD, PLCB3, MAB21L4, ACTBL2, PAK6, KCND3, TSLP, RDH12,
PHLDA3, TNFAIP8, LIPH, VWF, D2HGDH, FOXO1, AMDHD2, COBL, SLC25A34, PCDHGB1, SFTPD, AQP3, HCAR2, MFAP2, TMEM8B, NSG1, VPS28, SDR9C7, HAGH, RTN4RL1, WHRN, SNX33, RNPEPL1, PCDHB9, KRT13,
GRB10, MAF, PGGHG, NPR3, PGLYRP3, RNH1, OTUD1, FAM25C, KRT6A, OSBP2, OPLAH, CRNN, KLF13, ABHD17A, PRICKLE2, TRAF3IP3, CKB, SLC22A23, SPON2, FAM131C, KDM4B, MUC1, FOLR2, SPINK1, DHRS1,
SRRM3, ALS2CL, KALRN, STX11, SIGLEC16, WDR13, COL14A1, PSD4, EFNA3, SMAD7, FAM89B, CERS3, TMPRSS11B, GDPGP1, SPRR2F, SPRR2E, KRT23, SLC39A4, ANGPTL4, MARCKSL1, ID3, KLF16, CYP2C18, GAB2, ZSWIM4,
UNC5B, CITED4, NWD2, PCDHGB8P, INAVA, LLGL1, RASEF, ALOX12B, IRAG1, SERTAD1, SYNGR1, SAMD10, RASSF5, KLK11, MOB2, FAM20C, PSCA, HRAS, RNF126, ETS2, DUSP5, BPGM, ILDR1, VWA1, EGR1,
MNT, SPHK1, STAP2, ARHGEF4, EDN2, SELENOW, IQANK1, CRIP2, PCDHB7, PCDHGA2, CPNE7, CCDC12, EDN1, WNT5B, MAML3, PCDHGB6, AP5Z1, RCAN1, ACP3, TUBB2B, DOK4, TMPRSS13, SLC1A2, TNFRSF25, SH3PXD2B,
PITPNC1, PPP1R14B, NOD2, RNF187, STK17B, BMP6, CPA6, DMTN, PCDHB6, SNPH, PLEKHG5, SSNA1, CYP2C9, TRIM69, IGSF8, CWH43, CRYL1, CYP24A1, KLC3, KRT9, MAFB, IKBKG, KLHL24, ESR1, BLVRB,
GRIK2, SLCO2A1, LZTS2, CEACAM5, RAB24, PROM2, ELMO3, PDLIM7, IL20RB, TRAPPC5, MTSS1, ABTB3, NEURL1B, PALMD, PLIN3, PRODH, BTG1, CRYAB, PRR5L, TMEM88, BBC3, KCP, MT2A, ATOSB, TUBB3,
RNF222, MYO9B, DUSP8, ISG20, RPL36, HLA-DRA, TIPE3, DUSP10, TPRN, CSF2, SIAH2, SPRR3, PAPPA2, ATG101, SH2D2A, TCIM, ARHGAP21, ZNF414, MAPK4, MDFI, DRAP1, HPS6, CEACAM1, HS1BP3, PHLDA2,
BBLN, DPYD, PCDHA4, TRPM4, CDKN2A, ETV3, H1-10, FRMPD4, CSTB, CEACAM6, DHRS9, INAFM1, SYT7, SMOX, LCE3A, RHCG, MXD4, NDUFA11, SELENOM, DENND1C, SLC39A2, SPINK5, CD36, ZYX, MUC16,
PIP5K1B, RARG, PLEKHM1, INTS1, LRRC75B, MMP1, PINK1, EPHA4, DSP, KIF1C, PCDHGA7, GIPC1, KLHDC8B, VPS18, PLD3, EGR3, NXPH4, ATP6V0D2, FSTL3, RAB31, B4GALNT3, PTK6, IER5L, PXDC1, PPBP,
NOCT, CXCL17, UBXN6, TYMP, RAPSN, IFI35, DEFB1, ZNF750, RHOV, ARID3A, FOSB, PACSIN3, TOLLIP, FUT2, STK32C, PFKL, RAB40C, BMF, ULBP3, TMC1, CLEC18A, KRT6B, CSRNP1, CNFN, PPARD,
TMTC1, PLD1, RASSF2, PITX1, LGI3, CYB5R2, DUOXA2, AKR1B10, ASPSCR1, FLNB, MEF2D, PPP1R15A, CNKSR1, EPN1, TCHH, ZBTB7C, CYSRT1, MLIP, TBL1X, ZNF703, BICD2, NR4A3, PGAP6, DEAF1, RBBP8NL,
SH3BP5L, TLN2, TECPR1, LRAT, NBEAL2, ANXA1, EPHB6, EVPL, FOSL1, ROS1, IL24, POLR2J, NIPAL4, TEKTIP1, ADAMTS14, DGCR6, S100A8, YPEL3, CDC42EP1, MRTFA, CD164L2, C2CD4A, RGS12, CLCA4, POLD4,
DSG3, FGFRL1, APOL1, CALB1, DNAJB2, SCNN1B, ITGB7, PITPNM3, RAET1L, ISM2, ATG2A, KLK7, SORCS2, ARHGEF1, IRF2BP1, IL36G, TUBA4A, PIP5K1C, CRLF1, RAPGEFL1, PLCD3, PLEKHN1, SLC11A1, HFM1, TAGLN,
TMEM132B, ZCCHC24, EPPK1, BICDL2, IGFN1, PCDHGA3, PPL, SBNO2, TNNT1, NUPR1, FAM151A, CXCL14, COL3A1, KRT14, PCDHB16, PLA2G4E, PPP1R16A, MEDAG, JUP, TIAM1, BHLHE40, TUFT1, TMEM86A, SOX9, APBA1,
SFN, CCDC9, POLR2J3, JUND, ATG9B, S100A7, MAP3K8, SOX4, REEP6, PDZRN3, CELSR2, SLC34A2, TTC7A, KCNC4, BTG2, CYP2D7, SACK1B, CES2, ABCA3, IL20, SLC5A10, NPAS2, GPSM1, ALDH3B2, TMEM250,
PDGFB, FAM219A, DAPK2, GSDMA, PPARG, KLF2, YPEL5, RRAGC, S100A7P3, SIGLEC10, KRT16, DSC2, AHDC1, PCDHB14, PCDHGA10, FGF11, AIP, FANK1, DLX5, CCDC159, CARHSP1, EGR2, VSIG10L, SOCS3, HBEGF,
IL1RN, KRT6C, MSMB, TMPRSS11A, HTR1D, CMKLR2, PLEKHM2, SPRR2A, FAM25A, LLGL2, SACK1G, LMF1, SACK1H, S100A4, PERM1, SH3TC1, TREM1, SPRR2D, ADH7, ANKRD13D, TSC22D2, SPRR2G, PLEKHG3, ANKRD9, ZC3H12A,
PHLDB3, PCDHGA6, ARHGEF18, KCTD11, NLRX1, PPFIA4, ERP27, FERMT1, ULK1, NECTIN4, SIVA1, SMAD6, SHANK3, LRRC8A, MPP7, SPTSSB, IVL, ELF5, SLURP1, PCP4L1, ACADVL, FOXO4, CALML5, MT1X, SLC25A45,
SGK1, GADD45B, WFDC5, FAM53B, SH3BGRL3, MEX3B, ZNF579, ZSWIM8, PRX, DUOXA1, IRF6, NATD1, ASS1, IGSF11, SHISAL1, PITPNM1, MLPH, LMNA, HCAR3, SCRIB, GPR153, TIGD5, MAP2K2, ADM, NR4A2,
ZMIZ2, CBLC, TMEM45B, MED15, IRX1, PCDHB8, TP53INP2, TCEA3, ZNF365, FGFR3, STEAP4, SCART1, CAMSAP1, FRMD8, NR2F6, TMEM134, ACP5, PADI1, EVI5L, CEBPA, SPINK6, BCAS1, ARHGAP27, TOM1, DEPP1,
SIAH1, OLFML2A, RAP1GAP, SIRT6, GPR68, KPNA7, PGBD5, ALOX15B, PIERCE1, MUC15, PCDHGA5, SLC5A1, IKZF2, B4GALNT4, DAB2IP, F13A1, TP53I11, FAM171A2, EML2, IER2, CLDN7, PSG7, NCCRP1, POU3F1, LTB4R,
FOS, NDUFA3, ENTPD2, PTK2B, CMIP, TMC6, SACK1C, ZNF316, NOXA1, SERPINB4, PLEC, MSC, PLAC8, ZNF710, TGM3, ARID5B, KIF12, PIK3AP1, ATXN1, OSBPL5, PIM3, ZNF444, OST4, TPTEP2-CSNK1E, CAMK1D,
BAALC, ADAMTSL4, SH3GL1, KLK6, LCE3B, PLCD1, RHOB, CTDSP1, CDKN1A, ID4, NFASC, LCE3C, PYGB, DUSP1, COL5A3, GPR15LG, PTPRR, PAPPA, OSR1, ANKRD34A, PLXNB3, ABCA1, HES1, SYTL5, PSG1,
PLK3, TNNT2, LAMTOR2, SAMD1, TRADD, PAQR5, ELF3, WIPI2, KLHL6, ARHGEF5, NELFB, A4GALT, ZNF185, ARHGAP23, JARID2, DNAJB1, VPS37D, CEP170B, GAS7, APOE, FOXP4, LIMK1, FLT1, TBL1Y, CLEC7A,
BTBD16, NDUFA13, ZNF512B, KRT78, CDK5R1, CLEC18C, TBC1D10A, RXRA, SOX15, RAET1E, NADSYN1, S100A9, ATP13A4, TBC1D2, FAAP100, RALGDS, RGS3, ARHGEF37, S100A16, CYP2C19, CSNK1E, CCDC85B, VSNL1, LGALS9B, MAP7D1,
SPRR2B, MMP15, RHBDL1, CD177, PPP2R5B, FAM110C, RASSF7, LGALS9, GPRIN1, NUDT14, TBC1D16, LGALS7, SHF, ADGRE2, EPHX3, IFI27L2, BCAM, MAPK3, PSG8, CLDN4, METRN, FOLR3, BCL7A, TSC22D3, SESN3,
MYCLP1, PPP2R2C, FAM131A, AQP5, THRA, LBH, GIPR, LRRC4, RABEP2, FBXW5, POLR2J2, CRABP2, HR, CPTP, ZC3H3, CSTA, RIMS3, TMPRSS11D, FSCN1, CPE, FRMD8P1, PCDHGA4, IRF5, CARD19, NDRG2,
TNFSF8, PYCARD, GPC3, LTB4R2, CAPN10, RAET1G, SACK1A, SOCS1, HCN2, STC1, SERPINA3, TMCC2, DBNL, TTC9, RAB9B, PEX11G, DTHD1, MYCL, SNN, YPEL2, DOHH, CORO1B, CYP2D6, IGFBP5, IFITM10,
LYNX1-SLURP2, SLC13A5, FXYD3, TCAF2C, NFATC1, SBSN, IL23R, SERPINB9, SERPINB12, NGF, RASA4, RPTN, GSTP1, APOL2, SLC26A9, MAPK8IP3, CHMP1A, ZFYVE1, PPP1R3C, MARCHF10, MAPK8IP2, TMPRSS11E, RNF19B, DUSP2, APBA2,
CLCA1, TBKBP1, KLK13, GFOD1, HES5, SLC9A3, GPC6, ZNF467, CSNK1G2, FOXQ1, PCDHB11, PGLYRP4, PCDHGB7, PDZK1IP1, CYP4B1, SIK1, ACOT11, NDUFB7, RPUSD1, PARD6G, ZNF513

Set: PMC8172581-42003 2021 2167 MOESM9 ESM.xlsx-upregulated Genes-1432 Genes Are Up-Regulated By IL6 Adjusted P-Value 0 05 log2FoldChange 1 And Normalized Number 5
Study: PMC8172581
